Compound: PD233938
Species: Homo sapiens
Database: Probes & Drugs

Targets (4):
- MEN1 (menin 1): biochemical pActivity 5.07
- KMT2A (lysine methyltransferase 2A): biochemical pActivity 5.07
- TIMM10 (translocase of inner mitochondrial membrane 10): biochemical pActivity 4.33
- RORC (RAR related orphan receptor C): biochemical pActivity 5.55
